plasma membrane bounded cell projection assembly
Homo sapiens, Gene Ontology annotations

Formation of a prolongation or process extending and that is bounded by plasma membrane, e.g. a cilium, lamellipodium, or axon.

Identifier: GO:0120031
Parent terms: is a cell projection assembly; is a plasma membrane bounded cell projection organization
Child terms with annotated genes: substrate-dependent cell migration, cell extension (7); lamellipodium assembly (26); microvillus assembly (4); microspike assembly (3); pseudopodium assembly (2); bleb assembly (7); filopodium assembly (19); cilium assembly (342); podosome assembly (5); dendritic cell dendrite assembly (1); ruffle assembly (7)
Aspect: biological process
Further genes annotated only to more specific terms: 408
Evidence codes: IDA direct assay; IEA electronic annotation

Genes annotated directly (4):
- PLEK (pleckstrin): involved in, IDA PMID:9060471
- RAB17 (RAB17, member RAS oncogene family): involved in, IEA
- PARVA (parvin alpha): involved in, IEA
- PARVB (parvin beta): involved in, IEA
